GO term: DNA binding domain binding
Species: Rattus norvegicus
Database: Gene Ontology annotations
Description: Binding to a protein's DNA binding domain (DBD).
Identifier: GO:0050692
Synonyms: DBD binding
Parent terms: is a protein domain specific binding
Aspect: molecular function
Evidence codes: IDA direct assay; IEA electronic annotation; ISO sequence orthology

Genes annotated directly (5):
- Armc10 (armadillo repeat containing 10): enables, ISO
- Pparg (peroxisome proliferator-activated receptor gamma): enables, ISO
- Prox1 (prospero homeobox 1): enables, IEA; ISO
- Psmc3ip (PSMC3 interacting protein): enables, IDA PMID:11739747
- Rxra (retinoid X receptor alpha): enables, ISO

Shown not to apply (1):
- Atxn2 (ataxin 2): enables, ISO
